protein transmembrane import into intracellular organelle (GO:0044743)
Rattus norvegicus, miEAA, GO Annotations indirect mature

microRNAs (1):
- rno-miR-17-5p
